# establishment of protein localization to peroxisome (GO:0072663)

Organism: Mus musculus
Source: miEAA, GO Annotations indirect mature

microRNAs (2):
mmu-miR-324-3p, mmu-miR-694
